# protein C inhibitor-coagulation factor Xa complex

Organism: Sus scrofa
Source: Gene Ontology annotations
Aspect: cellular component
Evidence codes: IEA electronic annotation

A heterodimeric protein complex that contains protein C inhibitor (SERPINA5) and coagulation factor Xa (F10); formation of the complex inhibits the serine protease activity of coagulation factor Xa.

Genes annotated directly (1):
- SERPINA5 (serpin family A member 5): part of, IEA

Identifier: GO:0097182
Synonyms: PCI-coagulation factor Xa complex; plasma serine protease inhibitor-coagulation factor Xa complex; serpin A5-coagulation factor Xa complex; SERPINA5-coagulation factor Xa complex
Parent terms: is a serine protease inhibitor complex
